# hypertrophic chondrocyte

Organism: Danio rerio
Source: FishEnrichr library Phenotype GeneRIF
Set type: genes linked to the term through PubMed papers that mention both

Genes (11):
col10a1a, col11a2, dhh, ewsr1a, ext2, fam20b, ihha, kif5ba, panx3, sox9a, xylt1
